# ritanserin

Organism: Homo sapiens
Source: DSigDB
Evidence: ChEMBL activity

Targets (5):
- CBX1 (chromobox 1): Potency 44668.4 nM
- MPHOSPH8 (M-phase phosphoprotein 8): Potency 28183.8 nM
- CYP2D6 (cytochrome P450 family 2 subfamily D member 6 (gene/pseudogene)): Potency 10000.0 nM
- NFKB1 (nuclear factor kappa B subunit 1): Potency 5011.9 nM
- MTOR (mechanistic target of rapamycin kinase): Potency 11668.1 nM
